Organism: Caenorhabditis elegans
Source: Gene Ontology annotations
Aspect: biological process
Evidence codes: IBA biological aspect of ancestor; IEA electronic annotation

Genes annotated directly (1):
- abts-1 (Anion exchange protein): involved in, IBA

Genes annotated directly: involved in, IEA (13):
sulp-3, sulp-1, abts-2, zipt-15, abts-3, sulp-6, sulp-4, best-1, sulp-7, sulp-5, sulp-2, sulp-8, zipt-16

GO term: bicarbonate transport
The directed movement of bicarbonate into, out of or within a cell, or between cells, by means of some agent such as a transporter or pore.
Identifier: GO:0015701
Synonyms: hydrogencarbonate transport
Parent terms: is a transport
